# Rora (RAR-related orphan receptor alpha) (part 1 of 2)

Organism: Mus musculus
Source: TFLink, small- and large-scale evidence

Targets (5646):
Dennd1b, Zfp60, Cldn3, Palb2, Litaf, Mrpl27, Dazap2, Cd86, Selenom, Tle4, Zfp655, Aftph, Trmt1l, Il16, Tuba4a, Polr3e, Gm27029, Rnf39, Zbtb40, Gpr108, Anp32b, Pex6, Mrpl35, Rps10, Haus3,
Myo1c, Gys1, Dph6, Qpctl, Higd2a, Iqcc, Ccdc171, Rad54b, Vasp, Stt3b, Itpr1, Ptpn22, Ino80c, Eif4a1, Cyp2f2, Zkscan5, Ctns, Zc3hc1, Atp6v1f, Mboat7, Grb7, Pkn3, Arhgef10, Taf1b, Noxo1,
Rpl22, Nnt, Azin1, Ldlrad3, Acap2, Arpc5, Zfp707, Calr, H4c1, Vapa, Ccnc, Ift20, Eif2d, Pin1, Fcf1, Zfp260, Tbc1d10a, Sgf29, Cox18, Zzef1, Lcn2, H2-Q4, Cmtm8, Cdiptos, Nr1i3,
Tsen54, Alb, Gclc, Med29, Tspan14, Znhit2, Pyroxd2, Pwwp2a, Hnrnpk, Hddc3, Gsk3b, Zfp976, Neu3, Rnf123, Selenbp2, Tfpt, Slc38a6, Syde2, Rdh7, Ap3s1, Mthfr, Ptgfr, Gbp2, Tut1, Gm10722,
Sptlc2, Zfp3, Gm20449, Gask1a, Nop56, Hint3, Ccr9, Leap2, Rpain, Traf2, Aldh18a1, Clta, Lix1, Farsa, Cdcp1, Rundc1, Ppcdc, Gatb, Zfp1006, Arid4a, Tbc1d9b, Abhd14a, Nfyb, Afp, Smim7,
Hdac8, Mrpl54, Proz, Ces1d, Scrn2, Cfp, Atp5f1a, Bnip1, Ces1g, Clec4n, Drc8, Srms, Gins1, Ppp4r3b, Agbl5, Tada3, Acap3, Tm7sf2, Ddx18, Epn2, Tfec, Mapk14, Atp6v0d1, Cep44, Styk1,
Aff1, H2-D1, Lsg1, Gbp6, Dnajc28, Tmc1, Clec16a, Cpeb2, Tasor2, Ca11, Armh3, Ikbke, Sec13, Suco, Nmt2, Dusp10, Wwox, Eif4a2, Pars2, Snx3, Cby1, Orc2, Yipf4, Mvk, Mmachc,
Eeig1, Armc9, Lhfpl7, Rbm34, Letm2, Fam76b, Gcc1, Pot1a, Fryl, Cys1, Sh3pxd2a, Hbp1, Riok1, Dyrk3, Slc26a1, Fcrl2, Cxcr6, Zfp740, Os9, Gpr137c, Lrr1, Pet100, Mcts1, Ndufb10, Fcgrt,
Poc5, Hsp90ab1, Tgs1, Rbpms, Dph3, Trdmt1, Cyb5r3, Slc9a1, Enkur, Lysmd1, Gm28230, Fgd3, Raver1, Rnf114, Gsta1, Prg4, Lrrc40, Tmem131l, Ivd, Ptges, Zfp93, Bmal1, Myl6, Cstf3, Rubcn,
Zfp69, Cxcl11, Gtpbp1, Scamp4, Adamts6, Zfp27, D2hgdh, Abhd13, Abhd5, Rmnd1, Rundc3a, Tnks, BC035044, Bdh1, Vti1b, Bag1, Yif1b, Sapcd2, Sfi1, Arhgef3, Vwa3b, Dffa, Pik3r4, Psen1, Cog7,
Galnt9, Cd300e, Hacl1, Hgf, Prpf31, Atg16l2, Pycr2, Fem1a, Coq3, Mib2, Mospd2, Pde12, Tmed5, Ppp1r9b, Nptn, Dhx8, Chac1, Pdcl3, Ctsz, Ddx60, Pdss2, Cdca8, Ndufb7, Cage1, Gsta2,
Atxn2, Dcun1d4, Ccdc150, Arhgap9, Tmem43, Rngtt, Agpat1, Gtf3c2, Tmem260, Tbc1d8b, Pcbp1, Orai1, Ski, Washc3, Rpl9, Ndufaf6, Mbtps1, Hadhb, Rab11fip3, Gpatch4, Lman2, Rrm2b, Rpl12, Clns1a, Zfp87,
Acot1, Shb, Rita1, Tmem120a, Uqcrc2, Irgq, Ncapd2, Glt6d2, Gne, Aqr, Shmt1, Slc25a20, Mbd6, Parp16, Hnrnpf, Asic5, Rnf128, Slc25a25, Ndufs7, Ppp2r5b, Grk3, Mgat4b, Rmnd5b, Vps33b, Mapk9,
Lmbrd2, Cdon, Rpl21, N4bp2l2, Pfn4, Serpina7, Sptlc1, Bub1b, Zfyve1, Tbccd1, Pak1ip1, Spty2d1, Clcn6, Gm20517, Dusp2, Mtrex, Cstf1, Aurka, Bola1, C5ar2, Ufc1, Orm2, Rpia, Pomp, Adam32,
Iftap, Ankrd23, Tent4b, Spg11, Dcun1d3, Cyb5d2, Stk25, Ogt, Fgb, Stx2, Msrb2, Rsf1, Zfp273, Ccrl2, F7, Gmpr2, Map2k5, Psmb2, Zcchc9, Tmem33, Kif21a, Abce1, Ces2e, Myl4, Susd3,
Ncoa2, Apoh, Dcaf15, Epb41l4b, Gm29609, Ifngr2, Fadd, Clock, Rbx1, Rpl37, Elob, Crem, Mtmr9, Wdhd1, Zkscan3, Zbtb8os, Zfp467, Lipt2, Ssrp1, Rack1, Ccl9, Depp1, Ints2, Bbox1, Cd37,
Nat2, Rassf1, Lamtor4, Vsig4, Cdc27, Osbpl1a, Serpina5, Brpf1, Smim10l1, Usp8, Phyhd1, Mfap1a, Gm21738, Tomm70a, Etv3, Tgfbr2, Dgkd, Nkain3, Pheta2, Peli1, Sigmar1, Lipa, Mup7, Ptk2, Mknk2,
Ube2j2, Wbp4, Eif4g3, Tob2, Cfap57, Gatd1, Inmt, Ppp1r15a, Hdhd2, Mogs, Pex10, Etv6, Mia2, Mterf2, H2-Q6, Kif15, Ptpn12, Hrob, Slc25a3, Mark2, Gm10718, Nop10, Psmc4, Dyrk2, Spryd4,
Alpl, Lrrc3, Ube2b, Dhx33, Polr2e, Sgk1, Mpst, Zfp335, Arid5a, Saa1, Rpl38, Ankle1, Dtwd1, F10, Hjurp, Airim, Snrnp70, Sipa1l3, Tcp1, Pfkfb4, Tsc2, Med27, Dnmt3a, Itgb1bp2, Zkscan17,
Nqo2, Phyh, Xab2, Eml3, Yipf1, Spart, Zbtb43, Mob3c, Serpinb12, Vps29, Mdm4, Zdhhc13, Slc25a28, Lcor, Kank1, Rab18, Farsb, Phf11a, Rpp38, Apbb3, Tor1a, Tbc1d10b, Pfdn6, Zfp788, Zfp950,
Arhgap25, Mlf2, Tpcn2, Eci2, Saa4, Rheb, Phkg2, Rbm5, Znrd2, Zfp11, Gpaa1, Taf8, Nutf2, Xrcc6, Mycbp, Trmt13, Arid1b, Tyrobp, Fam90a1b, Atg7, Mtpap, Slc16a13, Coa7, H3-3a, Ppp1r37,
Srsf1, Rbck1, Gtf3c5, Smad1, Gstm6, Ddx49, Snrpa1, Mak16, Slc25a1, Ms4a6b, Chst15, Ctso, Fam107b, Cep295, Rps7, Kif2c, Ppp2r3d, Mrpl28, Cgas, Rsad2, Pwp2, Slc25a26, Tecr, Rnf103, Plpp1,
Csnk2a1, Zfp764, Oaf, Foxo4, Nit1, Abhd2, Ppm1h, Zfp661, Srek1ip1, Dhx58, Tmem170, Cyp2d40, Chchd3, Pecr, Dcp2, Arrb2, Pnpla2, Trip4, Alg14, P2rx3, Evi5l, Mtarc2, Dus2, Cdc50a, Ubtd1,
Galns, Tnrc6b, Paxip1, Gfod1, Apbb1ip, Selenos, Tmem186, Slc1a4, Arf4, Gm5475, Slc22a30, Cul9, Apoa1, Sf3b4, Trappc3, Otud7b, Cdc123, Pcif1, Nr0b2, Chchd2l2, Tgif1, Timm21, Tbxas1, Bok, Prss36,
Cnot9, Lig4, Pgbd1, Gdf9, Cox14, Pex13, Ccdc28b, Aar2, Wdr83os, Lman1, Dnaaf10, Pcdhga12, Dock1, Nr1d2, Timmdc1, Tmcc1, Ap1g1, Cln5, Igf1, Cd160, Rnf13, Tmem171, Supt4a, Smad7, Abt1,
Tm9sf2, Csrp3, Rock2, Rplp2, Nop16, Cyp2u1, Med1, Dhx37, Rere, Dnajc10, Cd84, Zmynd8, Kpna4, Chd7, Uxs1, Arid2, Tma16, Zfp512b, Dync1i2, Rxra, Hspa1l, Pank1, Cpn1, Pnkd, Lyn,
Gcat, Parl, Rarb, Naa38, Nt5c2, Plekhg6, Nup153, Ndor1, Snx25, Dusp18, Acad9, Sh3tc1, Atp5pd, Pop5, Ccdc163, Dglucy, Golgb1, Odad3, Amz1, Akap13, Fbxo5, Micu1, Tprn, Nudt19, Pkn1,
Glce, Sat1, Ehd4, Itih5, Cmtm3, Hagh, Zc3h12d, Dpp7, Rps6ka4, LTO1, Flvcr2, Wdr7, Cyth1, Wdr77, Bet1, Hmces, Dohh, Flacc1, Pim3, Mocs3, Strap, Azgp1, Defb1, Sult1b1, Acad12,
Parp6, Rps5, Zfp729b, Nrg4, Mindy1, Pon1, Orai3, Timeless, Prelid3b, Rpl27, Ttc41, Srgap3, Timm44, Npsr1, Tars1, Ninj1, Osbpl3, Klk1b16, Trim12c, Usp3, Qsox1, Rbak, Cd207, Hnrnpl, Dkk4,
Map7d1, Pi4k2a, Mims1, Ppp6r1, Nf2, Lsm14a, Creb3l2, Irf9, Sh2d3c, Ppil4, Zhx2, Ces2a, Serinc1, Adamts17, Slc72a1, Ttc4, Bace1, Ptpn6, Rab30, Ppp1r16a, Aldob, Eml6, Stk38l, Rnpc3, Atf2,
Bcar3, Slc26a6, Smdt1, Optn, Isca1, Ankrd40, Tacc3, Poc1a, Gm19684, Herpud1, Dhx34, Oxsr1, Zfp866, Vamp8, Zfp629, Vps13a, Mid1ip1, Qrich1, Cyp4v3, Zfp113, Ddhd2, Lekr1, Paxx, Eapp, Eif2b5,
Srd5a1, Csnk1g2, Srrm3, Pabpc1, Vps13b, Large2, Pno1, Ccdc90b, Il1rn, Traf5, Hoxd4, Gm26965, Ndufaf7, Gsap, Gemin6, Ccdc93, Hnrnpdl, Zfp595, Haus5, Acaa1a, Fastkd2, Mcrip2, Aacs, Pdxp, Cfdp1,
Snap29, Rnase6, Zfand2a, Aup1, Ogfrl1, Fzd4, Rnf126, Spag8, Kmo, Gmnn, Nfam1, Hsd17b14, Mcee, Abcg5, Lilra6, Znrf3, Zfp30, Ampd3, Mrpl41, Retreg2, Ddx19b, Prdm10, Rpl10, Proc, Znfx1,
Napepld, Tnfrsf1a, A930004D18Rik, Spsb4, Snrpa, Clk2, Bcl10, Get1, Mt-Cyb, C4bp, Zfp65, Masp2, Nedd8, Cox15, Skil, Poli, Plekhg2, Natd1, Dmtf1, Clec4a1, Cmbl, Lair1, Cnbd2, Zfp563, Man1b1,
Pbld1, Tmem267, Elp2, Sac3d1, Mrps22, Inka1, Ltn1, Sesn1, Zfp768, Coq2, Gpr65, Msl3l2, Hmgcs1, Nudt8, Zfp85, Cep57l1, Ube2l3, Slc17a5, Bbs5, Hikeshi, Cox17, Psme1, Qars1, Gbp5, Ensa,
Zfp696, Mup20, Ikzf5, Dlgap5, Tia1, Prcc, Txnrd1, Togaram1, Hax1, Cxcl16, Fkbp4, Cebpd, Mon2, Lgr4, H2ac7, Mt2, Fra10ac1, Myo1g, Tmt1a, Psma6, Fn3krp, Cyp3a59, Rpl5, Ccl2, Ccnl2,
Fbxo21, Lsm5, Larp4b, Tut7, Pah, Dnajb9, Sugt1, Zfp609, Poldip3, Rad21, Magi3, Rbm47, Psmc6, Inhbe, Edn1, Map7, Tbcel, Chid1, Glg1, Mtnd2, Rxrg, Ell2, Acot4, Fuz, Mks1,
Nup133, Rab11b, Upf1, Serpina1a, Gabarap, Snx20, Tma7, Tomm5, Mad2l1, Sertad1, Vma22, Stxbp4, Chchd2, Nr1d1, Prkaca, Unc45b, Cradd, Tmem161b, Abhd12, Mmut, Hirip3, Tmem25, Rdh16f1, Zfp719, Dnaja1,
Pom121, Mrps17, Tnfsf13, Abca6, Aqp8, Dcps, Sft2d1, Szt2, Ift172, Pnisr, Vtn, Rpl8, Srp14, Pkdcc, Bysl, Marchf1, Insc, Fbxw8, Pa2g4, Chrna2, Ppara, Zfas1, Tecpr1, Arfrp1, Gpx1,
Prpf38a, Paf1, Atp13a1, Slc33a2, Zfp607b, Klhdc10, Apoc3, Tmem8b, Pcm1, Fhad1, R3hdm1, Narf, Ndc1, Nploc4, Smarcc1, Dynlrb2, Adgre4, Ttc39c, Dtx4, St13, Ppm1m, Garin1a, Abcb4, Osbp, Zfp2,
Ccdc28a, Rnf135, Tbc1d1, Pld1, Gtf2i, Hspbp1, Cetn2, Fmo4, Snapc1, Slc25a10, Caml, Thrap3, Tmem216, Cep89, Tspyl1, Zscan21, Apoa5, Trabd, Clu, Ankhd1, Zbtb10, Bdh2, Nsun2, Gm42957, Brf2,
Rtp4, Atg3, Hspa5, Osgin1, Med21, Gins4, Gnb2, Helb, Tor3a, Ccdc126, Slc25a11, Nfatc2ip, Tex12, Smim13, Ssr3, Mrpl16, Pramel12, Gpd1, Nol12, Dstyk, Letm1, Zfp687, D5Ertd579e, Hras, Ston1,
Slc35d2, Ociad2, D8Ertd738e, Sptssb, Krr1, Rabggtb, Pcx, Tekt1, Tcf3, Cdk13, Fam98a, Slc11a2, Echdc3, Armc8, 3110001I22Rik, Slu7, Cyp2c69, Nab2, Trappc2b, Esrp2, Fbxo30, Dst, Fmo2, Magoh, Fzd8,
Selenoi, Acads, Bltp3b, Tbc1d17, Dnaaf4, Rad23a, Ier2, Itga4, Hif1an, Nsdhl, Ajuba, Ninl, Zfp637, Hhex, Cds2, Kdm4a, Tmem259, Atp8b2, Dad1, Nfia, Abcc6, Plk2, Slc22a26, Ifit1bl1, Slc25a23,
Atg10, Slc25a34, Ctsl, Iqgap3, Mettl6, Alkbh8, Ccdc22, Ttll8, Tor1b, Tmem125, Ccdc51, Hrh1, Mettl9, Ttc5, Acp6, Npm3, Zfp438, Tceal8, Nudt13, Dguok, Sla, Trim14, Ubn1, Aen, Ptpro,
Ccdc148, Ehmt1, Usp36, Trappc14, Sec23ip, Rdh13, Cnot10, Angptl3, Ccdc107, Gna15, Slc6a13, Oasl2, Eif3l, Mysm1, Cmc2, Ppp5c, Mpp4, Lsm3, Mrpl22, Keg1, Klf3, Rgs14, Gnai3, Rcc1l, Pou2f1,
Rab3gap2, Noc3l, Gapdh, Plg, Kif5c, Slc35a1, Rsl24d1, Serpinc1, Efcab12, Clstn3, Cfhr4, Echs1, Dido1, Dars2, Parp3, Eif4h, Mcu, Bst1, Drg2, Trim21, Rela, Slx1b, Setd6, Frmd4a, Aspa,
Gpn2, Oxnad1, Fbxl18, Ak5, Lefty1, Agxt2, Traf3ip3, Slc25a45, Efcab7, Lgals9, Rhbdd1, Ehbp1, Mrpl10, Zc3h10, Phkg1, Mup11, Adgrl2, Il11ra1, Prob1, Zrsr2-ps1, Fam47e, Tmem176a, Dhrs7, Sphk2, Lima1,
Cop1, Trim6, Nae1, Pigo, Ddx39a, Pisd, Vwa2, Id3, Sdr9c7, Cep57, Trim17, Stn1, Mroh7, Tm9sf3, Anapc7, Morf4l2, Nudt16, Slc33a1, Kyat1, Mrpl44, Gsta3, Zfp566, Lrrc28, Harbi1, Dpp3,
Mllt1, Cdo1, Slc16a1, Hycc2, Cops7b, Nfkbia, Huwe1, Scand1, Phf14, Ubl5, Slc25a44, Ttc7, Snx32, Mad1l1, Irf1, Pira13, Slc25a47, Mzf1, Rab32, Ube3a, Pik3c2g, Idua, Polr3f, Prickle1, Ccdc12,
Nipsnap1, Apc2, Abcg8, Slc67a1, Zfp622, Serping1, Arl5a, C2, Tmem156, Tpp2, Parp10, Ms4a6c, Ccdc25, Hnrnph3, Rdm1, Megf8, Cimip3, Pdzk1, Fbxl19, Rnf167, Nek6, Rnf43, Dynll2, Mtpn, Gm10720,
Tbc1d25, Eef1akmt2, Slc7a7, Hilpda, Zfp715, Rint1, Sec22b, Csad, Stip1, Cd180, Mme, Aldh4a1, Naip5, Pbld2, Cfap46, Tti2, Cdk5, Mideas, Rab13, Rrp36, Clip2, Polg, Irag2, Uqcr11, Slc71a2,
Tmem266, Rdx, Cfap210, Arhgap26, Commd6, Uqcc3, Gtpbp10, Rars1, Tnfrsf14, Mocs2, Atl3, Hspa1b, Paqr7, Rras, 1700010I14Rik, Sgms1, Dnhd1, Polr3gl, Wdr76, Rusc2, Smcr8, Hnrnpab, Pum3, Pbx1, Pnpla8,
Eif4ebp2, Upp1, Tdrd3, Tlr4, Rnf24, G6pdx, U2surp, Preb, Amn1, Cdk19, Bsdc1, Colgalt1, Tmem203, Pikfyve, Cdca7, Eif3k, Trim65, Map3k7, Klhl6, Creg1, Ttc38, Abcb8, Cpn2, Sdhc, Gm10384,
Bud31, Macir, Elovl1, Eif3a, Dhrs1, Klf15, Dnajc2, Foxn3, Prnp, Tsc1, Mrpl39, Fbxw11, Stx6, Cyp3a57, Olfm3, Lrrfip2, Ttc12, Aspscr1, Tlcd3a, Atg2a, Eif3c, Oacyl, Myg1, Susd6, Mtnd3,
Zfp407, Hspa9, Mterf3, Zeb1, Kcne3, Lrch4, Tmem101, Grk6, Serac1, Il4ra, Ptpa, Faf1, Ctse, Mrps33, Prpf39, Dedd, Thoc1, Rpl13a, Ralbp1, Utp14a, Rdh16, Osbpl8, Pus10, Ranbp3, Lrp10,
Zfp1, Rnf115, Tbck, Cntn2, Sdhb, Adh1, Ubald2, Tgif2, Mier3, Rfx1, Ufsp2, Dusp23, Tssk6, Pdcd7, Rchy1, Hif1a, Tex9, Nhsl1, C6, Top3a, Dapk2, Hace1, Csrnp2, Slamf6, Med20,
Ppm1a, Tmbim4, Pop1, Mars1, H2ac21, Trim30a, Rps6ka1, Fastkd3, Eif2ak3, Tnni2, Zfp949, Tlk2, Kmt5a, Gchfr, Fermt2, Dusp16, Arl10, Fam228b, Zng1, Fbxw5, Oas2, Rdh1, Oga, Slc35f5, Ppp2r1a,
Rdh11, Rfwd3, Cbll1, Rara, Plin3, Fastkd5, Eef2k, Gm20715, Sirt6, Vps52, Zfp7, Lztr1, Sugp2, Ptch1, Zfp874a, Abhd3, Hspa8, Tom1l2, Abcd4, Akirin1, Fam13a, Snrpb2, Ogg1, Hsd17b7, Nrep,
Zgpat, Lingo1, Wnt5b, Riok3, Ssr4, Rfc2, Angptl1, Mecr, Phb1, Cyp3a11, Rptor, Sh3glb1, Rapgef2, Ap3d1, Hnrnpa1, Akr1c19, Dld, Gstp1, Rp9, Map2k2, Emc9, Lgals1, Pex3, Rnf213, Fabp1,
Gm26920, Cdyl2, Igfbp4, Ccl6, Cops2, Csf1r, Ust, Syngr4, Ipo8, Msh2, Tmem219, Smndc1, Rgs1, Klhl28, Nubp2, Heatr1, Cep63, Cdk2ap1, Zfp84, Arhgap21, Dtx3l, Tmc6, E2f8, Ttc36, Ak6,
Hspa1a, Hes7, Zfp383, Rpp21, Tdg, Zfp395, Txnrd2, Zfp141, Ces2g, Kif11, Wfs1, Mrps30, Lrsam1, Ewsr1, Ngrn, Midn, Atg13, Col15a1, Dnlz, Cox11, Pacrgl, Lect2, Rcc2, Kifbp, Prrg2,
Wdr59, Srsf9, Cyp2r1, Fes, Slx4, Rnd2, Trip11, Abhd17b, Borcs8, Hs2st1, Snx7, Cnot4, Ubp1, Adipor2, Wdr46, AA474408, Sypl1, Tap1, Stag2, Usp48, Apon, Fam167b, Cptp, Kptn, H13,
Lat2, St6gal1, Commd9, Arpc4, Rab29, Atp5pf, Ppid, Usp34, Skic3, Bbs10, Tm6sf2, Thrsp, Ciz1, Arhgap12, E130116L18Rik, Oip5, Slc13a2, Slc16a6, Elmod3, Wipi1, Ttll5, Polg2, Mib1, Zfp646, Ppp1r12c,
Spon2, Cmc1, Ccn2, Rnf44, Gnpnat1, Slco1a1, Ccni, Mitd1, Srgap2, Clint1, Cdc42, Map3k1, Eif2ak2, Slc25a19, Map2k4, Tedc1, Ndufb3, Bcl3, Ubr1, Klf13, Smarcc2, Mrps18a, Zfp513, Myc, Nsf,
Cyp2a22, Spryd7, Fgl1, Smad3, Glipr1, Cutc, Rab2b, Megf11, Serpine1, Cebpz, Rbm27, Tatdn2, Arih2, Gtf2h2, Commd1, Adgrv1, Gm5113, Slc51b, Bcas3, Epas1, Irf7, Slc5a11, Cabp2, Kpna2, Mdh1b,
Thap7, Cryzl1, Mtnd4l, Pde4b, Gstcd, Ephb3, Hexa, Mocos, Szrd1, Cyp2d26, Psma2, Ptpn23, Nudcd2, Clec10a, Cap1, Cnksr3, Ext1, Elmo2, Zfp709, Tmem204, Nfkb2, Cytip, Ap4s1, Cyp2c67, Rpusd3,
Ap4m1, Clpb, Pdlim1, Rnasel, Prorp, Zfp146, Gtf3a, Cyp2j5, Abcc3, Gin1, Hmbox1, Ift38, Apoa2, Borcs6, Pgpep1, Dcst1, Klkb1, Hist1h2ap, Tmem176b, Eaf1, Lias, Rbbp4, Mrpl14, Irf2bpl, Atat1,
Ift56, Pdxk, Scyl3, Mertk, Gripap1, Rnmt, Fbxw10, Usp38, Ankzf1, Plekhh3, Ppp4r1, Plekhm2, Alkbh5, Acox1, Slc4a2, Pacsin2, Ilrun, Cldn14, Tbcb, Il6ra, Fgfr1op2, Grn, Rps14, Nemp1, Ndufaf8,
Sfxn2, Timm17a, Vdac2, Cdc25a, Aqp9, Khk, Tssc4, Slc38a4, Arb2a, Tmem208, Utp11, Nedd1, Ap4b1, Nlrp1b, Mphosph10, Cyp17a1, Slpi, Clptm1, Ccar2, Oser1, Stam, Rida, Ier3ip1, Arhgef12, Slc52a2,
Cttn, Pcyt1a, Ift88, Pfkfb3, Catspere2, Tdp1, Mfn1, Tmem170b, Pttg1, Mims2, Uox, Ifnar2, Ropn1l, Lrig1, Gm5150, Hoga1, Rpp14, Usp37, Cep152, Dna2, Fam43a, Rbp4, Polr2i, Eed, Serpina11,
Lrpap1, Fam169b, Erbb4, Ints4, Telo2, Nvl, Pde4dip, Dnai1, Zpr1, Commd2, Aspdh, Aldh6a1, Sacm1l, Nlrc4, Uap1, Neil1, Polr2m, Kcnq1, Rapgef6, Blvrb, Frmd7, Recql5, Tmem69, Trappc9, Dcph1,
2810408A11Rik, Elmod2, Cenpa, Ppp1r9a, Ndufa10, Aars1, Ccng1, Cpped1, Rhog, Itih3, Ugt3a2, Birc2, Cry2, Dpy19l3, Tusc2, R3hdm2, Polr3k, Prps1l3, Arrdc4, Psma1, Pmel, Apcs, Ccdc77, Ppm1k, Nom1,
Chfr, Gpr146, Khdrbs3, Gm42791, Ecpas, Tbc1d12, Cxcl2, Stim2, Wbp2, Naa80, Ms4a7, Ddx21, Ftsj1, Angptl8, Angptl4, Use1, Socs5, Osbpl5, Clcn2, Psmb6, Tnfaip8l3, Serpinf1, Ubap2, Txndc16, Pdia4,
Aifm2, Drc3, Fuom, Pprc1, Phldb3, Sp100, Eftud2, Cdc6, Zranb3, Laptm4a, Srrm1, Gadd45a, Hmgcs2, Ptprd, Hectd1, Slc17a9, Lrwd1, H2ac6, Ndufa6, Pgap2, Was, H2-Eb2, Tmem120b, Tbce, Spsb3,
Rps15, Prpf4b, Opa3, Pdcd2, Acbd5, Igsf5, Stard4, Nsfl1c, Kifc1, Nuf2, Sec24c, Cyb561d2, Fbh1, Vmac, Zer1, Perp, C1qb, Ipmk, Alox5ap, Ptms, Stoml1, Albfm1, Tmem160, 1700056E22Rik, Wdfy3,
Nagpa, Abcb10, Clec2d, Vamp1, Slc50a1, Tcta, Lmbr1l, Hes6, Helz2, Thap12, Nadk2, Sec14l4, Tmx1, Baiap2l1, Smim1, Stk16, Slco2a1, Tlr5, Tmtc2, Plin5, Nr2f6, Syvn1, Bbx, Zfp644, Gm10160,
Kpnb1, Gtf2ird1, S100a1, Fbxl9, Bccip, Srsf4, Bzw2, Mettl28, Tcirg1, Coq8a, Zc3h11a, Ssx2ip, Tmem209, Nhlrc2, Atad3a, Tbcd, Smpd3, Iyd, Nup58, Tmc8, Zbtb39, Igsf8, Hyal1, Hcar2, Tubgcp4,
Ubald1, Kifap3, Iqcg, Ces1b, Trip12, Zmpste24, Capza2, Dennd2d, Set, Actr1b, M6pr, Hscb, Bbc3, Rigi, Pigr, Slc61a1, Hmg20b, Nemf, Cobll1, Cox6a1, Mov10, Pds5a, Cblc, Zfp948, Cyp2c37,
E130208F15Rik, Lpgat1, F13b, Bod1, Ube2f, Stk40, Tmem41b, S1pr2, Laptm4b, Rps3a1, Tomm7, Pla1a, Nfkbil1, Zfp456, BC024978, Zfp142, Retreg1, Armc6, Clcn7, Ncf2, Serpina3m, Ms4a6d, Mad2l2, Snx30, Uqcrb,
Irak2, Nod1, Cstdc2, Dnase2b, Lin52, Mfsd12, F3, Mapkap1, Atf7, Ino80e, A1bg, Adipor1, Rps19, Taco1, H2-T10, Alyref2, Mtnap1, Ndrg2, Rpl7l1, Ezh2, Slc14a1, Cpap, Sugp1, Lyrm1, Timm22,
Gusb, Cox7b, Sema6b, Elavl1, Casc3, Rps17, Nup50, Trim34a, Pja2, Atxn7l1, Cpt1b, Gsr, Nosip, Il1b, Xntrpc, Elac2, Rwdd3, Mtch1, Pik3ca, Helq, Plod3, Hnrnph1, Prpf19, Slc46a3, Cfap100,
Gtf2f2, Gm10762, Hsph1, Scarb2, Bptf, Tmem214, Babam1, Syt3, Ftcd, Prlr, Ube2u, Polr1a, Micos10, Pbk, Zfp710, Cfap126, Golga3, Zfp62, Rab6a, Tsc22d3, Caprin1, Unc13b, Got1, Treml6, Ess2,
Arsk, Pcdhgc3, Ankmy2, Serpinf2, Ufm1, Ndufv2, Hdac1, Cyp2j9, Sqor, Itih4, H2bc14, Gpatch2, Phospho2, Ammecr1l, Ccdc141, Selenok, Ndufa11, Aldh8a1, Abcd2, Etv1, B3galnt2, Psmd2, Ogfod1, Fbxo6, Ubap2l,
Surf1, Htra2, Rae1, Fntb, Cct8, Zbtb41, Mpnd, Aip, P4hb, Oas1c, Myd88, Srp9, Rwdd4a, Nudt22, Hectd2, Ncapg, Gbp9, Ecsit, Ciart, Isg15, Ccdc169, Vps35l, Cdc14b, Ncbp3, Rnf149,
Mmp19, A630001G21Rik, Gopc, Egf, Pik3c3, Rtca, Cdc26, Lpp, Eif2s2, Pafah2, Timm13, Zfp825, Lamp1, Bloc1s5, Ap5z1, 2310022A10Rik, Atp6v1a, Adhfe1, Rasal2, Tnpo3, U2af1l4, Xpo7, Actr2, Ptdss1, Nrbf2,
Bud13, Iars1, Tmem106c, Ndufs3, Sap30bp, Thada, Snx17, Cs, Baz1b, Phrf1, Trip6, Coasy, Oaz1, Trappc4, Psme2, Brd7, Mrpl34, Gm20403, Rgs3, Ddb1, Dcun1d5, Gpld1, Ebpl, Zfp54, Vwa5a,
Relch, Enpep, Kcnab3, Tsr1, Myo1b, Gm10642, Smpd1, B4galt1, Ppil3, Srrt, Vps36, Treml4, Vipas39, Kbtbd6, Aoah, Rps12, Edem1, Oaz2, Fam193a, Chrac1, Kif5a, Haus1, Scn3a, Lin37, Ctsa,
Pcp2, Zfp101, Dusp11, Igbp1, Sfpq, Atp5mg, Rnft1, Dcaf11, Zfp414, Exo1, Ebna1bp2, Nkap, Atp9b, Exosc5, Mcm3ap, Akr1d1, Oard1, Abr, Nckap5, Ctif, Acox2, Orc4, Tmem68, Atp2c2, Mcf2l,
Prr14, Isy1, Pzp2, Tec, Ercc5, Prpf18, Rab43, Rhbdd2, S100a13, Maskbp3, Gbp11, Zfp568, Pemt, Lamtor1, Nol11, Hexim1, Fah, Rdh16f2, Or9m1b, Snrnp27, Phf21a, Mup3, Abracl, Mafb, Mdh2,
Pknox1, A530064D06Rik, Tpi1, Bcl2l12, Hlf, Insig1, Kdm5b, Ttc9c, Rbm6, Incenp, Hibch, Chchd5, Otub1, Stxbp2, Trp53rka, Fam219a, Epb41, Gtpbp3, Josd1, Mrpl12, Tubd1, Apoe, Cracr2b, Hsf4, Ddo,
Hnrnpa2b1, Gsta4, Tra2a, Aars2, Fdxacb1, Psma7, Pcgf5, Yars2, Lztfl1, H6pd, Nsmce3, Sp3, Dffb, Eral1, Ltbr, Zfp871, Cdkal1, Plk4, Gc, Epm2aip1, Lgals3bp, Cyp27a1, H2bc4, Tab3, Phf5a,
Arf6, Mrps26, Dnajb4, Gm9776, Ndufaf4, Fam174a, Zfhx2, Tyw2, Il1rap, Cycs, Cdk2, Csnk1d, Cyp4a32, Vps53, Grk5, Tnfaip3, Fam50b, Ciao2b, Iffo2, Plaat3, Dbp, Ddx41, Bmp1, Steap4, Zfp354c,
Tedc2, Acox3, Sorbs3, Fam221b, Ints1, Ccdc40, Grwd1, Slc2a9, Jdp2, Haghl, Pex12, Dpf2, Rapgef4, Ces1e, Igsf6, Acbd4, Fggy, Tmem184c, Gns, Atp6v1e1, Zfp605, Zfp212, Nlrp3, Txlna, Alg13,
Ints9, Sirt2, Mau2, Clmp, Bhlhe41, Tspan2, Cyp1b1, Mkks, D130043K22Rik, Smad6, Slc16a3, Gamt, Swt1, Exosc4, Ugt1a9, Nusap1, Arpp19, Tfb2m, Bhmt, Mast4, Cyrib, Zfp408, Gcsh, Psap, Spns1,
Aaas, Kcnj2, Ninj2, Atp6v1g1, Smg9, Nfkbib, Knstrn, Card9, Cep170, Ptch2, Mbd5, Irgm2, Epn1, Rab24, Nudt12, Itga8, Cyp39a1, Siglece, Nfe2l2, Nr1h4, Lyl1, Tlcd3b, Wrap53, Grb2, Umps,
Gstm7, Rsph4a, Pxdc1, Slc7a5, Ldha, Tsku, Aldh16a1, Lbhd1, Tmem147, Ces2h, Ccz1, Slc16a12, Zhx3, Dpagt1, Epc1, Iba57, Brpf3, Mtmr3, Phtf1, Wdr70, Shc1, Rdh5, Fam133b, Strn3, Cdc5l,
Ube2s, Sirt7, Mtmr14, Rpl11, Rhbdd3, Zbp1, Lclat1, Pidd1, Bag5, Bfar, Tmem143, Kdm8, Fzr1, Prex1, Ctss, Htra3, Vrk1, Ppp1r7, Tbl1xr1, Aimp1, Fiz1, Fech, Zscan2, Gcgr, Dmac1,
Olig1, H2ac23, Zfp24, Stag1, Slc16a2, Ramac, Slc25a21, Rps27l, Castor2, Atp11b, Mgst3, Emc10, Fga, Slc17a2, Rmp64, Tmem87b, Meis1, Mrpl11, Zfp560, Ntpcr, Atox1, Klhl25, Atp6v1g2, Slc47a1, Zfp672,
B430305J03Rik, Picalm, Rnf2, Etfbkmt, Oplah, Slc10a5, E2f4, Akt1s1, Gfus, Ankfy1, Eaf2, Pde4c, Slc41a2, Slc2a6, Spata17, Fem1c, Slc60a2a, Fis1, Coq10b, Cdk18, Thbd, Sec24d, Frmd4b, Caskin2, Mettl21a,
Cdc42ep4, Lemd2, Stab2, Mgl2, Depdc1b, Islr2, Tmed10, Sri, Ssbp1, Cfap298, Taf1c, Anapc15, Med16, Poln, Depdc5, Eny2, Zfp111, Serpina1d, Sult2a3, Polr2a, Cryzl2, Tarbp2, Gm20458, Med11, Vcf1,
Selenbp1, Xaf1, Grap, Snx21, Ubb, Cox6b1, Banp, Bcl2l1, Adh7, Brd10, Imp3, Rarres1, Taf13, Nelfe, Cfb, Rccd1, Psph, Sult1a1, Atxn1, Wrap73, Kat14, B230307C23Rik, Leng8, Skic2, Nifk,
Deptor, Sgk3, Pagr1a, C1qa, Mroh2a, Poglut2, Mtf2, Rnf181, Pfdn2, Mettl3, Wdfy1, Zfp974, Krt8, Cenpv, Sec16a, Parp11, Acnat2, Dnajc16, Hsd17b13, Rcan1, Mrpl24, Pgk1, Otud5, Bst2, Zfyve19,
Spsb2, Dis3l2, Golph3l, Zfp366, Abcc10, Fa2h, Tmt1b, Scrib, Snrpc, Casd1, Reep6, Nckap1l, Ost4, Rassf5, Odf2, Rnf169, Dlec1, Numb, Ap1m1, Aktip, Zfp74, Ercc4, Zcchc7, Aebp2, Senp2,
Ccr5, Spred1, Gm49342, Gosr1, Psmc1, Eif5, Ddx20, Spred2, Pced1a, Psmd9, Slx4ip, Josd2, S1pr1, Dalrd3, Ganc, Cep85, Gapvd1, Cxcl10, Trpm8, Kdm5c, Lifr, Ints6, Ces1c, Fgd4, Rabac1,
Alkbh6, Mbip, Fbxo46, Smim30, Pitpnb, Eef1g, Fancb, Ttf1, Otud1, Zfp112, Mlkl, Nek3, Gpr19, Cep20, Dhx40, Itga2b, Mrpl53, Mob4, Seh1l, Arl14ep, Papss1, Lpin2, Setd3, Nabp2, Serpini1,
Nop9, Dpp8, Orm1, Csnk1a1, Tbc1d32, Zfp26, Tsc22d4, Ahsa1, Cdk11b, Tef, Mfn2, Rpl10a, Bpgm, Git1, Lsm4, Csk, Adgrg2, Bmf, Qtrt2, Dlat, Wdr43, Psmd4, Acat2, Spg7, Tpp1,
Tm9sf4, Clca3a1, Cyp2c68, Galnt2, Rad23b, Scp2, Mylk3, Zc3h8, Brd1, Cpb2, Upb1, Pusl1, Brd2, Cabin1, Fgf21, Zfp940, Hsp90b1, Napg, Tbc1d14, Gm2a, Cbl, Rbfox2, Itpkc, Tmem35b, Galnt4,
Ahi1, Nfya, Armc1, Clec12a, Ubqln4, Pepf, Tmem230, Pnp, Ppfibp2, Fam53c, Suclg1, Sh3d19, Mrpl17, Akap8l, St3gal2, Tnip2, Atg16l1, Rpl27a, H2ac11, Abhd11, Tyw5, Nxpe3, Npat, Atp5mc3, Gtf3c6,
Inpp5d, Inpp1, Tsacc, Klhdc4, Abhd14b, Tepsin, Tat, C8b, Ddx39b, Mrps21, Bcs1l, Fkbp14, Gbp10, Znhit6, Serpina1b, Anapc16, Sh3bp4, Zscan26, Lgals8, Clp1, Zbtb45, Eif3e, Apoc2, Serp1, H2ax,
Necap1, Elp5, Mcl1, Ighmbp2, Zfp708, Cnst, Sufu, Rps26, Fcer1g, Pcnx3, H3c2, Ptges3l, Gckr, Cnot6l, Inhbc, Lyrm7, Lpcat2, Nr5a2, Fancd2, Ccdc57, Slc37a1, Inpp5f, Ndufb5, Jmjd1c, Ifit1bl2,
Ucp2, Samd4, Emc7, Ralgapa2, Fdx2, C8a, Aloxe3, Ablim1, Fam120b, Ptpn21, Hmmr, Fblim1, Naprt, Bet1l, Tst, Ngef, Klhl18, Vcpip1, Ankrd42, Gcc2, Smarca5, Cdk5rap3, F11, Opa1, Zfp35,
Mcmdc2, Jak3, Cd40, Dzank1, Rsrc1, Csnk1g3, Plxnc1, Eml4, Slc26a11, Mutyh, Maob, Dusp5, Arhgef1, Carhsp1, Ugt2b37, Tmub1, Ints5, Supt5, Hdac6, Alg11, Prkar2a, Ccdc97, Ctsc, Plaa, Odr4
